Organism: Dictyostelium discoideum
Source: Gene Ontology annotations
Aspect: biological process
Evidence codes: IBA biological aspect of ancestor; IMP mutant phenotype

Genes annotated directly (2):
- eb1 (microtubule-associated protein EB1): involved in, IBA
- tacc1 (transforming acidic coiled-coil-containing protein): acts upstream of or within, IMP (has input mtaA) PMID:20658257

GO term: protein localization to microtubule
A process in which a protein is transported to, or maintained at, a microtubule.
Identifier: GO:0035372
Synonyms: protein localisation to microtubule
Parent terms: is a protein localization to microtubule cytoskeleton
